activating MHC class Ib receptor activity
Macaca mulatta, Gene Ontology annotations

Combining with a MHC class Ib protein complex to mediate signaling that activates a lymphocyte.

Identifier: GO:0062081
Parent terms: is a MHC class Ib receptor activity
Aspect: molecular function
Evidence codes: IBA biological aspect of ancestor; ISS sequence or structural similarity

Genes annotated directly (2):
- KLRC2 (killer cell lectin like receptor C2): enables, IBA; ISS
- F6S178: enables, IBA
